Organism: Candida tropicalis MYA-3404
Source: Gene Ontology annotations
Aspect: biological process
Evidence codes: IEA electronic annotation

Genes annotated directly (2):
- GSP1 (Ran GTPase): acts upstream of or within, IEA
- CTRG_04812 (uncharacterized protein): acts upstream of or within, IEA

Further genes annotated to more specific terms (7):
- NPL3 (mRNA-binding protein)
- MLP1 (Mlp1p)
- CTRG_05713 (uncharacterized protein)
- GLE1 (nucleoporin)
- CTRG_00357 (uncharacterized protein)
- CTRG_05237 (karyopherin alpha)
- CRM1 (exportin)

GO term: nucleocytoplasmic transport
The directed movement of molecules between the nucleus and the cytoplasm.
Identifier: GO:0006913
Parent terms: is a nuclear transport
Child terms with annotated genes: nuclear export (5); import into nucleus (2)
